Organism: Homo sapiens
Source: GenCC gene-disease validity submissions

Genes (1):
- PDGFRB (platelet derived growth factor receptor beta): strong (autosomal dominant, Labcorp Genetics (formerly Invitae)) PMID:23731537 PMID:23731542; definitive (autosomal dominant, G2P) PMID:23731537 PMID:23731542

Disease: myofibromatosis, infantile, 1
Identifier: MONDO:0009227
